# Vascular Diseases

Organism: Mus musculus
Source: miEAA, miRWalk Diseases mature

microRNAs (2):
mmu-miR-10a-3p, mmu-miR-10a-5p
